# coenzyme A transmembrane transporter activity

Organism: Schizosaccharomyces pombe
Source: Gene Ontology annotations
Aspect: molecular function
Evidence codes: IBA biological aspect of ancestor

Enables the transfer of coenzyme A from one side of a membrane to the other. Coenzyme A, 3'-phosphoadenosine-(5')diphospho(4')pantatheine, is an acyl carrier in many acylation and acyl-transfer reactions in which the intermediate is a thiol ester.

Genes annotated directly (1):
- leu5 (coenzyme A transporter): enables, IBA

Identifier: GO:0015228
Parent terms: is a organophosphate ester transmembrane transporter activity; is a nucleobase-containing compound transmembrane transporter activity; is a sulfur compound transmembrane transporter activity
